Disease: centronuclear myopathy 1
Species: Caenorhabditis elegans
Database: Alliance of Genome Resources disease annotations
Description: An autosomal dominant centronuclear myopathy characterized by slowly progressive muscle wasting and weakness involving mainly the limb girdle, trunk, and neck muscles that has material basis in heterozygous mutation in DNM2 on 19p13.2.
Identifier: DOID:0111223
Synonyms: centronuclear myopathy, dominant; CNM1; MTMR14-RELATED CONDITION
Parent terms: is a autosomal dominant centronuclear myopathy; is a congenital structural myopathy
Evidence codes: IEA electronic annotation

Associated genes (1):
- dyn-1 (Dynamin): implicated via orthology, IEA based on DNM2 (Hsa)
